Gene set: LINC00293
Species: Homo sapiens
Database: Enrichr library lncHUB lncRNA Co-Expression
Set type: genes whose expression correlates most with the named gene across public RNA-seq samples
Resource: https://amp.pharm.mssm.edu/lnchub/

Genes (100):
- HMGB4 (high mobility group box 4)
- CCT8L2 (chaperonin containing TCP1 subunit 8 like 2)
- CCDC42 (coiled-coil domain containing 42)
- TNP2 (transition protein 2)
- CMTM2 (CKLF like MARVEL transmembrane domain containing 2)
- C10orf53 (chromosome 10 open reading frame 53)
- IRGC (immunity related GTPase cinema)
- OR8U3 (olfactory receptor family 8 subfamily U member 3)
- TMCO2 (transmembrane and coiled-coil domains 2)
- PHF7 (PHD finger protein 7)
- SMCP (sperm mitochondria associated cysteine rich protein)
- GARIN3 (golgi associated RAB2 interactor family member 3)
- TSSK1B (testis specific serine kinase 1B)
- KIF2B (kinesin family member 2B)
- TEX44 (testis expressed 44)
- SCP2D1 (SCP2 sterol binding domain containing 1)
- IQCF2 (IQ motif containing F2)
- CYLC1 (cylicin 1)
- TEX53 (testis expressed 53)
- C10orf62 (chromosome 10 open reading frame 62)
- FSCB (fibrous sheath CABYR binding protein)
- ACTL7B (actin like 7B)
- C16orf78 (chromosome 16 open reading frame 78)
- IQCF3 (IQ motif containing F3)
- USP17L18 (ubiquitin specific peptidase 17 like family member 18)
- PGK2 (phosphoglycerate kinase 2)
- GK2 (glycerol kinase 2)
- SPATA16 (spermatogenesis associated 16)
- ACTL9 (actin like 9)
- AKAP4 (A-kinase anchoring protein 4)
- GTSF1L (gametocyte specific factor 1 like)
- USP17L22 (ubiquitin specific peptidase 17 like family member 22)
- CAPZA3 (capping actin protein of muscle Z-line subunit alpha 3)
- ACTRT2 (actin related protein T2)
- SUN5 (Sad1 and UNC84 domain containing 5)
- CCDC70 (coiled-coil domain containing 70)
- C16orf82 (chromosome 16 open reading frame 82)
- LELP1 (late cornified envelope like proline rich 1)
- TEX38 (testis expressed 38)
- SSMEM1 (serine rich single-pass membrane protein 1)
- C20orf173 (chromosome 20 open reading frame 173)
- OR5W2 (olfactory receptor family 5 subfamily W member 2)
- PPP3R2 (protein phosphatase 3 regulatory subunit B, beta)
- PRKACG (protein kinase cAMP-activated catalytic subunit gamma)
- ACTL7A (actin like 7A)
- MGAT4D (MGAT4 family member D)
- C10orf120 (chromosome 10 open reading frame 120)
- SHCBP1L (SHC binding and spindle associated 1 like)
- DNAJB8 (DnaJ heat shock protein family (Hsp40) member B8)
- EPPIN (epididymal peptidase inhibitor)
- H1-7 (H1.7 linker histone)
- PAPOLB (poly(A) polymerase beta)
- ZPBP (zona pellucida binding protein)
- BPIFA3 (BPI fold containing family A member 3)
- OOSP2 (oocyte secreted protein 2)
- USP17L19 (ubiquitin specific peptidase 17 like family member 19)
- CCDC54 (coiled-coil domain containing 54)
- SPEM2 (SPEM family member 2)
- ODF1 (outer dense fiber of sperm tails 1)
- BOD1L2 (biorientation of chromosomes in cell division 1 like 2)
- P3R3URF (PIK3R3 upstream open reading frame)
- EPPIN-WFDC6 (EPPIN-WFDC6 readthrough)
- USP17L26 (ubiquitin specific peptidase 17 like family member 26)
- OR10C1 (olfactory receptor family 10 subfamily C member 1)
- PRM3 (protamine 3)
- TMCO5A (transmembrane and coiled-coil domains 5A)
- PRM1 (protamine 1)
- PRM2 (protamine 2)
- C1orf185 (chromosome 1 open reading frame 185)
- OR6K6 (olfactory receptor family 6 subfamily K member 6)
- ADAM30 (ADAM metallopeptidase domain 30)
- TSACC (TSSK6 activating cochaperone)
- TKTL2 (transketolase like 2)
- CIMIP4 (ciliary microtubule inner protein 4)
- SPATA19 (spermatogenesis associated 19)
- CETN1 (centrin 1)
- FAM24A (family with sequence similarity 24 member A)
- SAXO1 (stabilizer of axonemal microtubules 1)
- TPD52L3 (TPD52 like 3)
- CYLC2 (cylicin 2)
- ACSBG2 (acyl-CoA synthetase bubblegum family member 2)
- RNF151 (ring finger protein 151)
- SPEM1 (spermatid maturation 1)
- CATSPERZ (catsper channel auxiliary subunit zeta)
- USP17L5 (ubiquitin specific peptidase 17 like family member 5)
- ZNRF4 (zinc and ring finger 4)
- PDHA2 (pyruvate dehydrogenase E1 subunit alpha 2)
- SPATA31F1 (SPATA31 subfamily F member 1)
- PRR30 (proline rich 30)
- ADAD1 (adenosine deaminase domain containing 1)
- SPACA7 (sperm acrosome associated 7)
- POM121L12 (POM121 transmembrane nucleoporin like 12)
- FAM47B (family with sequence similarity 47 member B)
- DKKL1 (dickkopf like acrosomal protein 1)
- SPATA3 (spermatogenesis associated 3)
- TEX51 (testis expressed 51)
- SPPL2C (signal peptide peptidase like 2C)
- ANKRD7 (ankyrin repeat domain 7)
- UBQLN3 (ubiquilin 3)
- SEPTIN12 (septin 12)
